# Lissencephaly isolated

Organism: Homo sapiens
Source: Enrichr library Rare Diseases AutoRIF ARCHS4 Predictions
Set type: genes associated with a disease
Resource: https://amp.pharm.mssm.edu/geneshot/

Genes (200):
ABL1, ACAP3, ACLY, ACTG1, ACTN1, ACTN4, ACTR1A, ADGRB2, ADGRL1, AFAP1, AFF4, AGAP1, AMOTL2, ANKRD52, AP2B1, AP2M1, AP3D1, APLP1, APP, ARHGAP21, ARHGAP35, ARHGEF17, ATN1, ATRN, B4GALNT4,
BCAR1, BOK, CAMSAP2, CARM1, CAVIN1, CDC42BPB, CDK16, CELF3, CEP170, CHD4, CIC, CKAP5, CLIP3, CNOT12, CNTNAP1, COL5A1, CRMP1, CSNK1E, CTIF, CTNNA1, DAB2IP, DAPK3, DBN1, DCHS1, DCTN1,
DDB1, DVL3, DYNC1H1, DYNC1LI2, EHD2, EIF4G1, EPB41L1, ERCC2, EVC, EXOC7, FAM168A, FAM168B, FBXL19, FKBP10, FSCN1, GALNT2, GANAB, GBF1, GCN1, GDI1, GNB1, GNL1, GPC1, GPR107, GTF2I,
GTF3C1, HCFC1, HDLBP, HERC2, HUWE1, ILF3, INCENP, KHSRP, KIF1B, KIF1C, KIF3C, KIRREL1, KLC1, KLC2, L1CAM, LARP1, LLGL1, LMNB2, LOXL2, LRP1, LSM14B, LSS, MAP2, MAP4, MAP4K4,
MEGF8, MICAL3, MLLT1, MPRIP, MRC2, MTCL1, MTCL2, MTOR, MTSS2, MXRA7, MYH10, MYO1C, NACC1, NACC2, NCKAP5L, NCOR2, NDST1, NFE2L1, NISCH, NLGN2, NOMO1, NSD2, PACS2, PARVA, PHLDB1,
PIK3R2, PIP5K1A, PIP5K1C, PKD1, PKM, PLCG1, PLXNA1, PODXL2, POLR2A, PPP2R1A, PPP5C, PRPF8, PRRC2A, PRRC2B, PSMD2, PTK7, PTMS, PTPN11, PTPN23, PTPRS, PXDN, RAB11FIP5, RAD23B, RAI1, RANGAP1,
RBFOX2, ROBO1, RP11-958N24.1, RTN4, RUSC2, SBF1, SCAF1, SCARF2, SCRN1, SEC16A, SEC61A1, SELENON, SERPINH1, SH3BP4, SH3PXD2A, SKI, SLC12A4, SMARCA4, SPIN1, SPTAN1, SPTBN1, SRCAP, SREBF2, STRN4, STXBP1,
SUPT6H, SYDE1, TAOK2, TBC1D16, TBC1D9B, TCAF1, TEAD1, TIMP2, TMEM132A, TMEM184B, TNPO2, TRAM2, TRIO, TUBB, TUBB2A, TUBB3, UBA1, UBFD1, USP22, USP5, VAT1, VCP, YWHAG, ZC3H7B, ZFYVE9
